Organism: Homo sapiens
Source: GenCC gene-disease validity submissions

Genes (1):
- SGCB (sarcoglycan beta): definitive (autosomal recessive, Ambry Genetics); strong (autosomal recessive, Labcorp Genetics (formerly Invitae)) PMID:15938573 PMID:18285821; definitive (autosomal recessive, Myriad Women's Health); supportive (autosomal recessive, Orphanet) PMID:20301582; 1 more

Disease: autosomal recessive limb-girdle muscular dystrophy type 2E
Identifier: MONDO:0011423
